Disease: poor metabolism of thiopurines
Species: Xenopus tropicalis
Database: Alliance of Genome Resources disease annotations
Description: An inherited metabolic disease that is characterized by significantly reduced activity of an enzyme that helps the body process drugs called thiopurines.
Identifier: DOID:0080172
Synonyms: 6 alpha mercaptopurine sensitivity; thiopurine methyltransferase deficiency; thiopurine S-methyltransferase deficiency; TPMTD; TPMT deficiency
Parent terms: is a autosomal recessive disease; is a drug allergy; is a purine-pyrimidine metabolic disorder; is a inherited metabolic disorder
Child terms with annotated genes: poor metabolism of thiopurines 2 (1); poor metabolism of thiopurines 1 (1)
Evidence codes: IEA electronic annotation

Associated genes (1):
- tpmt (thiopurine S-methyltransferase): implicated via orthology, IEA based on Tpmt (Mmu)

Further genes annotated to more specific terms (1):
nudt15
